negative regulation of lipid droplet fusion
Homo sapiens, Gene Ontology annotations

Any process that stops, prevents, or reduces the frequency, rate or extent of lipid droplet fusion.

Identifier: GO:0160078
Parent terms: is a negative regulation of organelle organization
Regulates: negatively regulates lipid droplet fusion
Aspect: biological process
Evidence codes: ISS sequence or structural similarity

Genes annotated directly (1):
- CLSTN3 (calsyntenin 3): involved in, ISS
